Organism: Mus musculus
Source: Mouse Genome Informatics, Mammalian Phenotype annotations of single-gene genotypes

Genes whose perturbation gives this phenotype (2):
- Kl (klotho): Kl<kl>/Kl<kl> PMID:9363890; Kl<kl>/Kl<+> PMID:10615062; Kl<ecalc1>/Kl<ecalc1> PMID:25860694
- Fam20a (FAM20A, golgi associated secretory pathway pseudokinase): Fam20a<tm1Lex>/Fam20a<tm1Lex> PMID:22732358

Phenotype: calcified pulmonary alveolus
pathologic deposition of calcium salts in the pulmonary alveoli
Identifier: MP:0010923
Synonyms: alveolar calcinosis; calcified pulmonary alveoli; pulmonary alveolus calcification
Parent terms: is a abnormal pulmonary alveolus morphology
